TG(20:3n6/20:1(11Z)/20:4(8Z,11Z,14Z,17Z))
Homo sapiens, Harmonizome dataset HMDB Metabolites of Enzymes

Link: http://www.hmdb.ca/metabolites/HMDB53792
Set type: metabolite
Association: protein-metabolite associations by manual literature curation
Measurement: association by literature curation

Genes (34):
APOA1, APOA4, APOA5, APOB, APOC3, APOE, CD36, CEL, CES1, CETP, CPT1A, CPT1B, CPT2, DGAT1, DGAT2, LIPA, LIPC, LIPE, LIPF, LIPG, LPL, MGLL, MOGAT1, MOGAT2, MOGAT3,
MTTP, P4HB, PLB1, PNLIP, PNLIPRP1, PNLIPRP2, PNPLA3, PNPLA4, SLC27A1
